Organism: Homo sapiens
Source: Probes & Drugs

Targets (4):
- CA1 (carbonic anhydrase 1): biochemical pActivity 4.05
- CA12 (carbonic anhydrase 12): biochemical pActivity 4.19
- CA14 (carbonic anhydrase 14): biochemical pActivity 5.07
- CA7 (carbonic anhydrase 7): biochemical pActivity 4.16

Compound: PD216958
